GO term: Lewis a epitope biosynthetic process
Species: Homo sapiens
Database: Gene Ontology annotations
Description: The chemical reactions and pathways resulting in the formation of a Lewis a epitope, a trisaccharide (Fuc-alpha-(1->4)[Gal-beta-(1->3)]GlcNAc) characteristic of plant protein N-linked oligosaccharides.
Identifier: GO:0010493
Parent terms: is a polysaccharide biosynthetic process; is a carbohydrate derivative biosynthetic process
Aspect: biological process
Evidence codes: IDA direct assay

Genes annotated directly (1):
- FUT3 (fucosyltransferase 3 (Lewis blood group)): involved in, IDA PMID:12668675; IDA PMID:1977660
